PMC7239885 F3
Homo sapiens, Enrichr library PFOCR Pathways 2023

Study: PMC7239885
Set type: genes read from a pathway figure of a published paper
Resource: https://pfocr.wikipathways.org/

Genes (10):
- MAK (male germ cell associated kinase)
- CP (ceruloplasmin)
- CAV1 (caveolin 1)
- HRC (histidine rich calcium binding protein)
- BCR (BCR activator of RhoGEF and GTPase)
- TRDN (triadin)
- CAV3 (caveolin 3)
- CAV2 (caveolin 2)
- MCU (mitochondrial calcium uniporter)
- PLN (phospholamban)
